Curated gene-disease associations, DisGeNET
Organism: Homo sapiens

Chondrodysplasia punctata, X-linked dominant type: EBP
Chondrodysplasia, Grebe type: GDF5, BMPR1B, DMP1
Chondrodysplasia, Megarbane-Dagher-Melki Type: PAM16
Chondrodysplasia, acromesomelic, with genital anomalies: BMPR1B
Chondrodysplasia, blomstrand type: PTH1R
Chondroma: IDH1, IDH2
Chondromyxoid fibroma: GRM1
Chondrosarcoma: EXT1, COL2A1
Chordoma: TBXT
Chorea: NKX2-1, CACNA2D2
Chorea Acanthocytosis Syndrome: VPS13A, XK
Chorea, Benign Familial: ADCY5, NKX2-1
Chorea, Senile: NKX2-1, CACNA2D2
Choreoathetosis And Congenital Hypothyroidism: NKX2-1
Choreoathetosis, Hypothyroidism, And Neonatal Respiratory Distress: NKX2-1
Chorioamnionitis: IL1A
Chorioretinal Dystrophy, Spinocerebellar Ataxia, and Hypogonadotropic Hypogonadism: PNPLA6
Choroid Plexus Carcinoma: TP53
Choroid Plexus Papilloma: TP53
Choroidal Dystrophy, Central Areolar 1: GUCY2D
Choroidal Neovascularization: VEGFA
Choroidal sclerosis: GUCY2D
Choroideremia: CHM
Christ-Siemens-Touraine syndrome: EDA, EDARADD, EDA2R
Chromosomal mosaicism due to mitotic instability: BUB1B, TRIP13, CEP57
Chromosomal translocation: CDKN2A, ABCB1
Chromosome 11p11.2 Deletion Syndrome: PHF21A, EXT2, ALX4
Chromosome 13q14 deletion syndrome: RB1
Chromosome 15q13.3 Microdeletion Syndrome: CHRNA7, KLF13
Chromosome 15q26-Qter Deletion Syndrome: MCTP2
Chromosome 17 deletion: TP53, KANSL1
Chromosome 17p Deletion Syndrome: TP53, KANSL1
Chromosome 17p13.3 Duplication Syndrome: PAFAH1B1, YWHAE
Chromosome 17q21.31 Deletion Syndrome: KANSL1
Chromosome 1q21.1 Deletion Syndrome, 1.35-Mb: GJA5, GJA8
Chromosome 2, monosomy 2q24: TBR1
Chromosome 22q11.2 Deletion Syndrome, Distal: BCR, CRKL, MAPK1
Chromosome 22q11.2 Microduplication Syndrome: TBX1
Chromosome 2q32-Q33 Deletion Syndrome: SATB2
Chromosome 3, monosomy 3p: SRGAP3
